Organism: Homo sapiens
Source: DSigDB
Evidence: text mining of abstracts

Genes named with it (17):
- ABCG2 (ATP binding cassette subfamily G member 2 (JR blood group)): PMID 24379203, 22394315, 22850510, 20551216, 21990609, 20237075
- AGRP (agouti related neuropeptide): PMID 23016535, 23264445, 22675613, 22563716, 21041919, 21752731
- AURKB (aurora kinase B): PMID 23548653, 20926993, 22406652, 22661571, 23689708
- CD4 (CD4 molecule): PMID 19686438, 20532178, 21544066, 22983722, 23732043, 20455760
- CDT1 (chromatin licensing and DNA replication factor 1): PMID 24379203, 24379203, 21829205, 22394315, 23224979, 20504240
- CYGB (cytoglobin): PMID 24343782, 22550269, 19931478, 21348537, 23745048
- CYP2C8 (cytochrome P450 family 2 subfamily C member 8): PMID 21148251, 23033116, 24820316, 22394315, 22288567, 24737844
- GYPE (glycophorin E (MNS blood group)): PMID 22371894, 20890421, 20890421, 20823282, 21342217, 19932091
- HLP (hyperkeratosis lenticularis perstans): PMID 21148251, 22394315, 21980965, 20686242, 22748590, 20921307
- HSD11B1 (hydroxysteroid 11-beta dehydrogenase 1): PMID 21999631, 23134625, 22551653, 24010147, 24825167, 23372109
- IL6 (interleukin 6): PMID 23039030, 23039030, 21068005, 21068005, 22624591, 24589015
- INS (insulin): PMID 22096394, 23545667, 21968131, 21709570, 21320923, 20542844
- NFKBIL1 (NFKB inhibitor like 1): PMID 22394315, 21861202, 20921307, 20102298, 20102298, 23886114
- NLRP2 (NLR family pyrin domain containing 2): PMID 23011396, 21930880, 20071596, 23016535, 23147727, 22820542
- PR@: PMID 23975841, 21149917, 22331593, 21150558, 20380480, 21875619
- PRDX2 (peroxiredoxin 2): PMID 23545667, 24334181, 23134624, 20542844, 21917892, 24825167
- SRY (sex determining region Y): PMID 23545667, 23152890, 24334181, 21999631, 23337366, 21819530

Compound: Atazanavir sulfate
